Organism: Mus musculus
Source: CellMarker 2.0
Tissue: Nucleus accumbens
Condition: normal

Marker genes (1):
- Pdgfra (platelet derived growth factor receptor, alpha polypeptide): experiment (PMID 34663959)

Cell type: Oligodendrocyte precursor cell, Nucleus accumbens
Cell Ontology: CL:0002453
Papers: Decoding molecular and cellular heterogeneity of mouse nucleus accumbens. Nature neuroscience 2021 (PMID 34663959)
